Organism: Mus musculus
Source: Mouse Genome Informatics, Mammalian Phenotype annotations of single-gene genotypes

Genes whose perturbation gives this phenotype (1):
- Serpine2 (serine (or cysteine) peptidase inhibitor, clade E, member 2): Serpine2<tm1Dmn>/Serpine2<tm1Dmn> PMID:11248026

Phenotype: abnormal copulatory plug biosynthesis
any anomaly in the reactions and pathways involved in the formation of a copulatory plug; typically, plugs are formed by coagulation of ejaculated proteins to form a solid mass within the female reproductive tract
Identifier: MP:0031435
Synonyms: abnormal mating plug biosynthesis; abnormal vaginal plug biosynthesis
Parent terms: is a abnormal copulation physiology
